# severe pre-eclampsia

Organism: Danio rerio
Source: Alliance of Genome Resources disease annotations
Evidence codes: IEA electronic annotation

A pre-eclampsia that has symptom at least one of the following: SBP of 160mm HG or higher or DPB of 110mm HG or higher on 2 occasions at least 6 hours apart, proteinuria more than 5g in a 24-hour collection, pulmonary edema or cyanosis, oliguria, persistent headaches, epigastric pain and/or impaired liver function, thrombocytopenia, oligohydramnios, decreased fetal growth or placental abruption.

Associated genes (9):
- erap1b (endoplasmic reticulum aminopeptidase 1b): marker via orthology, IEA based on ERAP1 (Hsa)
- erap1a (endoplasmic reticulum aminopeptidase 1a): marker via orthology, IEA based on ERAP1 (Hsa)
- rbp4 (retinol binding protein 4, plasma): marker via orthology, IEA based on RBP4 (Hsa)
- gpx3 (glutathione peroxidase 3): marker via orthology, IEA based on GPX3 (Hsa)
- apex1 (apurinic/apyrimidinic endodeoxyribonuclease 1): implicated via orthology, IEA based on APEX1 (Hsa)
- acvr1l (activin A receptor, type 1 like): marker via orthology, IEA based on ACVR1 (Hsa)
- lnpep (leucyl and cystinyl aminopeptidase): marker via orthology, IEA based on LNPEP (Hsa)
- erap2 (endoplasmic reticulum aminopeptidase 2): marker via orthology, IEA based on ERAP2 (Hsa)
- col4a2 (collagen, type IV, alpha 2): marker via orthology, IEA based on COL4A2 (Hsa)

Further genes annotated to more specific terms (5):
- adamts13 (ADAM metallopeptidase with thrombospondin type 1 motif, 13)
- cd40lg (CD40 ligand)
- erbb2 (erb-b2 receptor tyrosine kinase 2)
- fas (Fas cell surface death receptor)
- faslg (Fas ligand (TNF superfamily, member 6))

Identifier: DOID:13129
Synonyms: antepartum severe pre-eclampsia; postpartum severe pre-eclampsia; severe preeclampsia; severe pre-eclampsia, with delivery
Parent terms: is a pre-eclampsia
Child terms with annotated genes: HELLP syndrome (5)
